Relations of Homo sapiens COL26A1 in MSigDB transcription factor motif sets, through Pathway Commons

COL26A1 has its expression controlled by EGR2; LEF1; LMO2; TCF3.